Disease: Lethal acantholytic erosive disorder
Species: Homo sapiens
Database: Orphanet rare diseases and associated genes
Description: Lethal acantholytic epidermolysis bullosa is a suprabasal subtype of epidermolysis bullosa simplex (EBS) characterized by generalized oozing erosions, usually in the absence of blisters.
Identifier: ORPHA:158687
Parent terms: is a Other genetic epidermal disease; is a Other epidermal disorder

Associated genes (2):
- DSP (desmoplakin): disease-causing germline mutation(s), PMID:16175511 PMID:20302578
- JUP (junction plakoglobin): disease-causing germline mutation(s), PMID:21320868
